GO term: growth hormone receptor complex
Species: Bos taurus
Database: Gene Ontology annotations
Description: A receptor complex that consists of two identical subunits and binds growth hormone.
Identifier: GO:0070195
Parent terms: is a signaling receptor complex
Aspect: cellular component
Evidence codes: IBA biological aspect of ancestor; IEA electronic annotation

Genes annotated directly (2):
- CSF2RA (colony stimulating factor 2 receptor subunit alpha): part of, IBA
- GHR (growth hormone receptor): part of, IEA; IBA
